Organism: Homo sapiens
Source: miEAA, miRTarBase mature

microRNAs (20):
- hsa-miR-130b-3p
- hsa-miR-17-5p
- hsa-miR-183-3p
- hsa-miR-19b-3p
- hsa-miR-331-3p
- hsa-miR-377-5p
- hsa-miR-412-3p
- hsa-miR-4452
- hsa-miR-4659a-3p
- hsa-miR-4659b-3p
- hsa-miR-4719
- hsa-miR-513b-5p
- hsa-miR-6086
- hsa-miR-655-5p
- hsa-miR-6754-3p
- hsa-miR-6837-3p
- hsa-miR-6875-3p
- hsa-miR-7160-5p
- hsa-miR-7162-3p
- hsa-miR-93-5p

microRNA set: RNF145
